# TBXT (T-box transcription factor T)

Organism: Homo sapiens
Source: ChEA3, GTEx co-expression library
Content: the 300 genes whose expression follows the factor's most closely across GTEx samples

Co-expressed genes (300):
OR2T2, NCR2, OR2T3, OR2G6, LINC01258, LINC01758, HMHB1, OR2T10, OR2T5, FCER2, OR5H2, SLAMF1, CD70, OCSTAMP, MIR3681HG, LINC00158, FCRL4, CCR8, SPN, LAMP5-AS1, LINC01307, EBI3, OR5H6, BTLA, SRP14P2,
CCR7, CLNK, LINC01033, TNFSF4, P2RY10, BFSP2, MCOLN2, GCSAM, IL21R, OSTN-AS1, MIR3142HG, CD80, OFCC1, PAX5, OR5K4, CD40, MIR155HG, SMIM3, LINC01694, KRT19P2, SEMA7A, XXYLT1-AS2, STAP1, TNF, POU2AF1,
TNFSF9, LINC02425, CCR6, PMAIP1, IL23R, LPXN, IL9R, SLAMF7, CLEC17A, PIK3CD-AS2, HLA-DQA1, CD48, USP41P, IFNA2, OAS2, IRF4, TNFRSF13B, RUFY4, TNFRSF8, LINC00996, EGOT, RFX3-DT, LINC02539, LINC01684, CCDC26,
CSTF3-DT, B3GNT2, TLR7, LINC02090, PLEKHG7, MYO3B, LTA, PNOC, USP18, HMSD, TMEM277P, E2F7, SCIMP, WDFY4, LGALS14, OR6S1, CD79A, TRAF1, LINC01619, CR2, TLR10, IKZF3, GLYATL1B, LY75, ZNF878,
TNFRSF17, NFKBIE, MIR5195, LINC01215, ZC3H12D, OR2T34, LINC01056, MCM2, IFIH1, APOBEC3H, GPR15, GPR55, TTF2, IL12RB2, EML2-AS1, TMEM131L, IFI44L, OAS3, MS4A1, ZNF318, ORC6, BCAS4, IKZF2, APOBEC3G, IFNA6,
SNX25, RUMY4, IFNA13, FAM111B, NEUROG2, OR5K3, PCNA, CLEC12A-AS1, CLECL1, TIFA, ACOXL, STAT1, TSPAN33, GPR174, ALG1L2, MX1, IRGM, IRAG2, RFX5, GPR183, TYMS, ZCCHC7, RAD54B, GSDME, OR2T7,
SAMSN1-AS1, ATAD5, MALT1, DEPDC1B, CD38, BLNK, HLA-DOA, ENTPD1, FCRLA, LINC01572, HLA-DRA, RHEBL1, RUMY2, SNX29, AGPAT5, CD274, TEC, APOBEC3C, AP1S3, HELLS, EED, IL4, EIF2AK2, EAF2, ANKRD33B,
CD226, DELEC1, ESCO2, OGFRP1, MYBL2, ZNF724, P2RY8, PI4K2B, SCARNA9, TMSB4X, LINC01675, IRF5, TRAF3, LINC01732, TRIM61, PLCG2, CHRNA6, MNX1-AS1, MKI67, MND1, LACTB2-AS1, NUP62, FIRRE, HLA-DQB1, RAB39A,
APELA, LINC01733, ZNF492, BORA, SIDT1, NUP210, CLEC2D, IFNG-AS1, CCT8, VASH2, POU2F2, SGO1, ANGPTL6, MTFR2, ACOXL-AS1, MAP4K1, LINC01749, SEPTIN6, CENPM, ETV3L, UBL7-DT, DTL, SLX4IP, SNX11, HVCN1,
RFC3, RPA3, TLK1, CCL22, BUB1, LINC00977, LNPEP, WDHD1, ILDR1, MIXL1, ALG10, BEND4, NFKB1, SPIB, TCL1A, CD22, APOBEC3F, CXCR3, IL4I1, ZNF257, HESX1, CALHM3, AURKB, HLA-DPB2, XRCC2,
TNFSF11, CENPH, ALG10B, EME1, NCAPD2, AHRR, PPAT, FCRL5, RUMY1, ADPRH, SKAP1, TNFRSF13C, LINC01340, MAD2L1, PIF1, CD83, NUSAP1, GNGT2, MCM3, SH3KBP1, PCLAF, RHOH, FEN1, NEK6, CCNI2,
GAPDH, RAD51AP1, ARHGAP17, FFAR1, BCL2L10, CENPK, ZNF695, HMX3, ZMAT3, SCAT1, SNORD113-9, DLGAP4-AS1, KCNQ5-IT1, ITGB7, RRM2, NSMCE3, TEX9, PLEK, POLQ, PSMB9, RFTN1, BATF, GINS4, DUSP2, PSME2
